cellular response to nitric oxide
Nakaseomyces glabratus CBS 138, Gene Ontology annotations

Any process that results in a change in state or activity of a cell (in terms of movement, secretion, enzyme production, gene expression, etc.) as a result of a nitric oxide stimulus.

Identifier: GO:0071732
Parent terms: is a response to nitric oxide; is a cellular response to oxygen-containing compound; is a cellular response to reactive nitrogen species
Aspect: biological process
Evidence codes: IMP mutant phenotype

Genes annotated directly (1):
- YAP7 (bZIP transcription factor): acts upstream of or within, IMP PMID:25732006
